Organism: Candida tropicalis MYA-3404
Source: Gene Ontology annotations
Aspect: biological process
Evidence codes: IEA electronic annotation

Genes annotated directly (2):
- IDP1: acts upstream of or within, IEA
- IDP2: acts upstream of or within, IEA

GO term: isocitrate metabolic process
The chemical reactions and pathways involving isocitrate, the anion of isocitric acid, 1-hydroxy-1,2,3-propanetricarboxylic acid. Isocitrate is an important intermediate in the TCA cycle and the glycoxylate cycle.
Identifier: GO:0006102
Synonyms: isocitrate metabolism
Parent terms: is a tricarboxylic acid metabolic process; is a secondary alcohol metabolic process
